Gene list: BASEMENT MEMBRANE
Species: Homo sapiens
Database: Enrichr library COMPARTMENTS Curated 2025
Set type: proteins located in a subcellular compartment
Resource: https://compartments.jensenlab.org/Search

Genes (54):
COL7A1, LAMC3, DST, LAMB4, THBS4, HSPG2, COL4A2, ANG, COL15A1, HMCN1, COL4A6, AGRN, SMOC2, COL17A1, COL4A1, FRAS1, AMTN, COLQ, FBN1, COL8A1, PXDN, LAMA2, LAMA4, CCDC80, TINAG,
ACHE, P3H2, LAMA1, CD151, NID1, LAMA5, COL8A2, LAMB3, VWA2, LMNB2, COL4A4, LAMB1, DAG1, APLP1, LOXL2, COL4A3, USH2A, FREM3, CASK, TNNC1, SMOC1, ERBIN, NID2, NTN4, LAMC2,
LAMC1, COL4A5, EFEMP2, COL23A1
